Set: antifungal innate immune response
Species: Homo sapiens
Database: Harmonizome dataset GO Biological Process Annotations 2023
Link: http://amigo.geneontology.org/amigo/term/GO_0061760
Set type: biological process
Association: gene-biological process associations from curated gene annotations
Measurement: association by literature curation

Genes (17):
- RARRES2 (retinoic acid receptor responder 2)
- CLEC4A (C-type lectin domain family 4 member A)
- DEFB4A (defensin beta 4A)
- CLEC6A (C-type lectin domain containing 6A)
- CLEC4E (C-type lectin domain family 4 member E)
- CLEC4C (C-type lectin domain family 4 member C)
- BCL10 (BCL10 immune signaling adaptor)
- RNASE8 (ribonuclease A family member 8)
- DEFB119 (defensin beta 119)
- CX3CR1 (C-X3-C motif chemokine receptor 1)
- CLEC7A (C-type lectin domain containing 7A)
- PLCG2 (phospholipase C gamma 2)
- CLEC4D (C-type lectin domain family 4 member D)
- DEFB114 (defensin beta 114)
- DEFB135 (defensin beta 135)
- CARD9 (caspase recruitment domain family member 9)
- DEFB106A (defensin beta 106A)
